Set: Embryonic_stem_cell
Species: Homo sapiens
Database: Enrichr library Jensen TISSUES
Set type: genes or proteins expressed in a tissue or cell type
Resource: http://tissues.jensenlab.org/

Genes (26):
- RPS12 (ribosomal protein S12)
- RAB28 (RAB28, member RAS oncogene family)
- DENND2A (DENN domain containing 2A)
- VPS72 (vacuolar protein sorting 72 homolog)
- KNOP1 (lysine rich nucleolar protein 1)
- ZNF266 (zinc finger protein 266)
- PSMB5 (proteasome 20S subunit beta 5)
- ABHD17C (abhydrolase domain containing 17C, depalmitoylase)
- POLE2 (DNA polymerase epsilon 2, accessory subunit)
- ABCF1 (ATP binding cassette subfamily F member 1)
- COL2A1 (collagen type II alpha 1 chain)
- NANOG (Nanog homeobox)
- EPHX3 (epoxide hydrolase 3)
- MORF4L1 (mortality factor 4 like 1)
- PSMG4 (proteasome assembly chaperone 4)
- FXYD6 (FXYD domain containing ion transport regulator 6)
- KHDC3L (KH domain containing 3 like, subcortical maternal complex member)
- ZNF462 (zinc finger protein 462)
- ATG5 (autophagy related 5)
- LIF (LIF interleukin 6 family cytokine)
- APOM (apolipoprotein M)
- PUDP (pseudouridine 5'-phosphatase)
- CAPN15 (calpain 15)
- NANOGP1 (Nanog homeobox pseudogene 1)
- ITSN1 (intersectin 1)
- RPL30 (ribosomal protein L30)
